Factor: SUZ12 (SUZ12 polycomb repressive complex 2 subunit)
Organism: Homo sapiens
Source: GTRD 20.06 (part 10 of 10)
Method: at least one ChIP-seq meta-cluster of the factor in the promoter, -1000 to +100 bp from the transcription start site

Bound genes, continued:
AKAP9, SHROOM3, HGSNAT, FAM237A, LURAP1L, CGN, ABCA17P, MAP3K7CL, GP1BB, SYNPO2, KAZN, KRT18, NME9, LOC124900284, SIGLEC14, ENSG00000222974, ATF4, ENSG00000269741, ZNF844, MMP25, LRRC8E, ENSG00000205018, OR7E155P, ADD1, RCSD1,
ZNF503, ENSG00000273734, TRBV16, PARAIL, RXYLT1-AS1, RNU6-732P, SNORD13, ENSG00000215493, FTH1P29, C5orf58, GLI2, ENSG00000228167, SLC29A4, CPSF2, ENSG00000282852, AC022001.3, LINC00928, ENSG00000278237, SYT14, LOC107984643, EFCAB7, PTPRG, ERFL, FMO11P, ALDH18A1,
ENSG00000260650, MYO19, IGSF6, RNU6ATAC11P, ADAMTS7, RBBP5, TRIP11, GLCCI1, LINC01159, KCNK1, ENSG00000225226, FAIM2, CLCN7, LY6D, TRAV8-4, RPL24P3, ZNF891, SEPSECS, IGF1R, ENSG00000279244, AL645608.7, ZNF385C, CHRND, SLC25A35, DCTN6,
LOC100421094, UAP1, ENSG00000279143, AC073957.2, ENSG00000245330, REPS1, SEC63, PHKG2, RNU1-2, APP, KLC4, ENSG00000279981, KRTAP2-4, TMEM214, GPR88, PLPBP, AC080188.1, LBX2-AS1, ECHDC3, AC091179.1, ENSG00000236136, ZNHIT3, GTF3C4, GNE, PUM3,
CLYBL, ENSG00000163156, AC139493.2, ENSG00000234695, RPL6, EXO1, TMEM8B, SLC18A2, LZTFL1, SIPA1, RNA5SP448, NDST3, RNF39, RNU6-772P, RPRD1B, RANBP17, SLC8A2, TFPT, ENSG00000270435, NIBAN3, ENSG00000272801, ENSG00000253329, NKX2-8, UPB1, AL035420.2,
ENSG00000227482, ACTRT2, BCL9L, CDC26, FEZF2, USP17L2, CBL, ENSG00000278886, SHISA2, PSMD4, SMC2, NEXN, IGHJ1, LARS1, DHRS1, MORC3, DHRS3, LINC00665, HGD, DRD5, ENSG00000237054, ENSG00000240219, ENSG00000253563, SMC6, FBXO10,
SHISA9, CLCNKA, ESYT1, COPS3P1, PDLIM7, WSCD2, SLC45A2, NKX2-6, SMIM10L2A, LOC105375589, AP000892.1, DHDDS, ZNF747, ENSG00000259316, ATF7IP, TRAPPC6B, LYPD5, AP000290.1, ENSG00000225670, TBC1D12, ENSG00000225365, RAB27B, AC009720.1, ENSG00000256721, ENSG00000274409,
ENSG00000266824, SPATA24, SGSM1, ENSG00000233644, TFIP11-DT, AC246787.2, RNU6-1265P, CENPB, SPCS3-AS1, KCND3, LRRFIP1, LRTM2, SHISA3, CLEC4C, MIR802, NNT, MAD2L1, ENSG00000206702, ENSG00000224839, SFMBT2, ENSG00000228445, DPYSL3, EFCAB14-AS1, ENSG00000256950, DLK2,
ENSG00000258566, TIA1, NCOA6, AC069023.1, LINC01433, TVP23CP1, CFAP52, CYP2W1, RPS6P10, SDF2, DYRK3-AS1, COX6CP13, ENSG00000266946, ENSG00000260602, CRISPLD2, SHOC2, CACNA2D2, ENSG00000245904, PPIAP86, MLXIPL, ATP8B1-AS1, CXorf58, LINC01783, OR6M2P, STRA6,
SAMHD1, JHY, AC021087.4, FRMD6, TYW2, CSNK1A1P1, SAMD11, AP1G1, RNA5SP233, ENSG00000255581, EPS8L3, ENSG00000233711, AC127024.2, DDX47, ENSG00000267456, LOC105370645, AL356859.1, ZNF75A, MMP11, NELFB, ENSG00000254935, DRAM1, ENSG00000281501, ENSG00000214602, LCOR,
SNORA21, MARCHF10, TMEM54, CMC1, ZC2HC1A, LINC01518, AC011005.4, B4GALNT2, GRK1, AL391097.1, GPR12, RN7SKP132, TTC38, RPP40, ENSG00000279803, LOC124900428, ENSG00000239254, ENSG00000273736, FCN2, ENSG00000254246, PSMF1, ATN1, LOC390332, LCE5A, EIPR1,
LINC01961, RPL26P25, ADPRHL1, DLX5, ENSG00000266282, ZNF625, G0S2, LOC107984807, TBX21, ENSG00000219302, TYMS, RPS7P5, RTKN, ARRDC2, SPRTN, LAMA3, AC084864.1, CHML, ELOVL2-AS1, OSTCP1, AP001432.1, CDH13, BRK1P2, CGA, UGT2B26P,
SPHK2, ENSG00000181355, CACNG7, GARIN1B, ETV3, ENSG00000224616, FAM131B-AS2, LIN7B, DDX42, MSI2, HACL1, RCN2, RCAN1, ARHGAP30, HOXB9, SYPL1, HBB, RAET1E-AS1, MIR1179, LOC100130602, CATSPERG, MKRN1, GTF2A1-AS1, STAC, LOC124905068,
HNRNPA2B1, AL050327.1, ENSG00000237426, CREM, ARL6, ENSG00000258856, AGTRAP, SPINT2, ENSG00000243501, SEMA4A, LINC01393, ENSG00000248930, ITGB1, ENSG00000280152, GLYATL2, AC011995.1, ENSG00000248229, SMIM23, ENSG00000205433, FLYWCH1, DTNBP1, AC012574.1, PDCD4, CDHR4, ENSG00000215811,
PAQR5-DT, LOC124900294, DPP4, ENSG00000226419, RNU6-453P, BSN, HSD11B1-AS1, UTP14C, SLC38A3, ENSG00000189372, CASP9, FAR2P2, ENSG00000255309, ARHGEF40, RPL23AP20, ENSG00000273340, POLI, XPO4, ZNF573, ENSG00000274874, ZNF667-AS1, ENSG00000223716, LPCAT3, MINCR, AC010542.2,
LINC01229, CCHCR1, HSD11B2, POR, PSMC1, AC110285.5, LOC100506235, LOC124902108, ENSG00000224082, SPON2, ENSG00000236519, VTCN1, ZNF561-AS1, RNU7-27P, ENSG00000259481, KIAA1671, SLC17A6, IGSF5, ABCG1, FETUB, MIR8065, SETD1B, CDC73, C8B, CUX1,
IGHV4-34, UCKL1, ENSG00000262920, DSG3, AL355974.2, AACSP1, JMJD7, ENSG00000283246, RPL27P1, ENSG00000259251, ENSG00000267794, VGLL4, ZSCAN12, LINC02693, CHMP6, TYW3, CALCOCO1, HAUS5-DT, TSPO2, ZNF283, RNU6-542P, AC015712.1, NDUFS7, PLPP1, PTPN22,
ENSG00000256310, ARHGAP8, SLC26A6, AC104640.1, MIR4669, PDXDC2P, ENSG00000249307, TTPA, RPL7AP58, ANKRD36C, ANKRD36, NKX6-2, SLC39A7, SORD, AC244502.3, FMN2, ENSG00000258104, TRAJ53, ALB, ENSG00000225851, RBBP8NL, CXCL14, ARL4A, SETD2, MVB12B,
H1-2, AP000265.1, KIT, SUCO, CST9, ENSG00000258427, ENSG00000233850, TMEM185B, AC012506.1, SOX21, AC005332.4, SRRT, RNU6-559P, MIR6763, FGF12-AS3, RPL7P27, CHST2, PDLIM1P4, SLC9D1, ENSG00000273570, SUCLA2-AS1, ENTPD4, PRPS2, AC011330.2, STX12,
AP002433.1, BCL9, KCTD6, CCK, AKAP10, TMEM59, QRICH2, ENSG00000215838, MIA2, ZRANB3, TSPAN32, ENSG00000212127, AL158152.2, TMPOP2, CCDC91, KDM4C, MAGEB17, OR1L8, PHF6, EEIG2, AL353708.1, UMOD, MARCHF8, LINC01020, AC005342.1,
RNF215, EIF3M, AC108134.2, UBL3, ENSG00000238837, TULP2, LOC105375303, BICD2, MIR578, PRDM13, NUAK2, AC021491.4, KLHL5, IGHMBP2, SLC20A1, LINC00113, ZNF213-AS1, SEC14L2, ENSG00000265798, CD22, TRIM67, LINC02106, AC090527.3, ENSG00000260404, AC006159.1,
LOC105370792, ENSG00000249209, LOC127814295, AC083906.3, BORCS8, CIMIP2C, KRT19P3, TMEM161B, VPS37C, NFATC4, RN7SL418P, EFNA2, PLEKHA7, ENSG00000249333, ALX4, CRYZL2P, MIR3199-2, KRTAP17-1, NR2F6, AC002401.4, HOMER3, WDR27, LYSMD3, AC060765.1, HS6ST1,
TIAL1, TRBV6-5, TRAV39, ASAH2B, GSG1L2, GNG5, RNU1-104P, ENSG00000266933, NYAP2, SNHG4, RABGEF1P2, AL591845.1, AP001363.2, TESPA1, FAM78B, BCAS3, ENSG00000250684, ENSG00000215380, TSTD3P, OTUD6A, AL117378.1, CENPN, CSGALNACT2-DT, TCEA1, RSPH1-DT,
VWC2L, ENSG00000213539, ENSG00000272525, SNORA70J, LINC00707, DNAAF6, TCAM1P, WDR11-DT, ATP13A4, TRBV25OR9-2, AC023347.1, RNF208, GGNBP2, ENSG00000277465, ENSG00000278400, KRT10, ENSG00000239696, POM121C, BANK1, RPS15A, CLCN5, RNU1-114P, ENSG00000197445, SLC45A1, METRNL,
SLC22A16, PCSK9, FFAR3, SNHG20, MREG, NOS1AP, AC022113.1, CLASP1, ENSG00000260874, JAKMIP2-AS1, CLCN1, ZFAND4, LINC01708, PHF23, PANK2, C2orf48, MIR301B, LARGE1-AS1, KRT9, ARID3B, ANKRD66, AC108868.2, PAAF1, PAK1IP1, ASIC3,
FGF12, MGARP, TRBJ2-1, PRKCA, BLOC1S4, JMJD6, ENSG00000274569, ENSG00000225806, CLCN4, TCTN1, RGL2, GALNT1, ENSG00000213783, CSDE1, MUC17, CDK11B, ENSG00000233547, SYT7, AC021549.1, CRTAC1, ZNRD2, ENSG00000177770, LINC02057, MTTP, AC008083.4,
KLF5, RUSF1, SIAH3, AP006621.4, IFT56, JUN, RAD23B, ENSG00000248209, ENSG00000166272, ABHD17B, ENSG00000257763, ENSG00000258048, RCOR1, TPP1, SLC6A7, ENSG00000255439, ENSG00000223896, ZNF425, SEMA3F, RAB3B, PLA2G4E, RFTN1, NUCLEOLIN, GALNT9, ENSG00000240766,
ARHGEF4, MTG1, POLR3D, POGLUT3, ADD2, ARL6IP1, EIF5A, BRD10, NEK6, ANKRD11P1, BCL11B, PSMD12, OR6L2P, HAAO, NUDT1, FAM78A, ABCF2, ARHGAP44-AS1, ITPK1, ENSG00000226242, USP11, SLC45A4-AS1, MTERF4, SEC61G, ENSG00000283430,
ZNF324, RTP2, CHURC1-FNTB, OTULIN-DT, CIMAP1B, TDRD5, ADAD1, PPHLN1, NCDN, PTGER2, AC074050.2, TKFC, TAB3, C10orf95-AS1, GPATCH3, SYNGR1, H3P7, FBXO6, SIRT2, DAXX, AC005042.2, ENSG00000279692, USP32, LINC03007, ANKRD63,
STK25, RNU6-1196P, VAT1, BIRC6, ENSG00000270069, VPS54, RNF212, ENSG00000273249, ENSG00000233613, CYLC2, RPL9P12, CD59, SIAE, LINC02069, ELANE, MRPS25, AC124283.3, KNG1, TMEM154, MT-TT, RN7SL177P, ENSG00000276309, ENSG00000232947, P2RX5-TAX1BP3, CCDC15,
ABHD1, CCDC42, NLRC3, AL645608.8, PPP1CA, LTBP4, AC007349.3, ENSG00000270754, DDX21, RASGEF1A, CMTM7, SNURF, KDSR, LOC124900217, KL, ENSG00000228770, BRS3, GPR50, NOM1, LOC100128093, SOX1, ATP5PD, CPB1, MRPL55, ARHGEF6,
KRTAP12-2, SSU72, P3H1, ENSG00000271269, AL161937.1, PRR25, RALGAPA1, ENSG00000268957, IGHV3-21, TCF4, CD44, AL589765.6, PCDH10, ENSG00000228404, MYCL, NEO1, AC084083.1, LINC02381, AC074212.1, ENSG00000279222, AP001615.1, SYSRN, CORO2B, MAP3K10, ENSG00000267598,
MIR8061, IFI44, GLT8D1, ENSG00000279283, ENSG00000213204, AL162386.2, MARCKSL1, RPL10P15, RN7SKP56, ENSG00000255866, SEC14L5, LINC03100, CYP2D6, CLIP2, ENSG00000225173, AC064807.3, COA6-AS1, WFDC8, XRCC4, ENSG00000279604, AC016999.1, TOGARAM1, HBA2, IGF2BP2, HLX-AS1,
EEFSEC, USP10, MICU1, DUOXA1, FAM110A, COMP, CAPNS2, ENSG00000228043, CTXN3, FOXJ3, TAF5LP1, ELP4, MSANTD2-AS1, CCM2, ENSG00000268922, ADAMTSL1, ADARB2-AS1, CALU, LINC00489, COQ2, SMPDL3A, NCAM1, ENSG00000233483, AC005908.2, ENSG00000279759,
HLA-B, TEX48, NID1, AP1S2, ENSG00000250061, CDIPT, WBP4, FABP6, HOXA13, ENSG00000254762, MRM3P2, ENSG00000248127, AL356740.1, TRAJ50, USP1, HERC2, MIR2114, RHOBTB1, ZNF664, TMEM176A, C11orf96, ENSG00000274820, TMEM225B, GPR6, NGRN,
ENSG00000216687, C22orf39, CRY2, ELOC, AC092718.5, CLDND1, SNHG7, ENSG00000228751, SDHA, SRRM3, CCNY, NHSL3, CARMIL3, RRAGA, AC145285.6, ENSG00000237092, ENSG00000279343, TRBV17, TTLL2, DPF3, ENSG00000259815, AC023825.2, MTCO1P7, ATP6V1A, NDNF,
RNU6-949P, TBCB, AC098484.2, GPR31, TRGV8, ABCB10P4, TCTN2, ENSG00000227486, NAV2-AS5, IFT27, TUBGCP2, SPACA7, NLRP14, RPL28, TTC31, XAF1, CCNA1, WASHC4, THRAP3, FAM50A, LETM1P1, TMEM252, RSPH4A, ENSG00000259053, VPS50,
ENSG00000255469, ENSG00000223353, TMTC4, DDB2, MTCYBP10, ZNF574, LAMTOR3, MT1E, CD164L2, ENSG00000200475, TIGD5, ENSG00000226977, RN7SL178P, BSPRY, ENSG00000276940, ENSG00000272556, FCN3, FBXL7, RPL6P1, ZBTB45, BMAL1, REC114, TUB-AS1, MT1M, EIF5,
OR10AH1P, COMMD8, IKZF4, ECI2-DT, RASGRP1, SLC22A14, TWIST1, CARD9, GLIDR, COPZ2, RWDD4, LINC01870, SIK2, ENSG00000263307, CCDC27, ERCC6L2-AS1, DDX18P2, MN1, GDF2, PGAP4, MYBL2, B3GNT6, C4A, RNA5SP212, C12orf43,
SLC45A4, ENSG00000279446, AC024559.1, ENSG00000278045, CCDC13-AS1, RBM14, MIA2-AS1, ZNF22, AL606537.1, ZAR1, METTL24, AL121906.2, ENSG00000224001, HEATR6, MRGPRD, XNDC1N, INTS2, PELI3, ENSG00000250938, CTNNA1, ENSG00000260614, RBBP8P1, ENSG00000226604, ERCC6L2, AC067750.1,
DTHD1, LINC01569, SLC32A1, TCF21, LCE4A, ACAD8, URI1, AC100775.1, FOXRED2, MITD1, TRBV7-4, BBOF1, RFC3, ENSG00000230879, SMAD9, HELZ, LINC01501, GGACT, NT5E, ARHGAP12, RNU6-210P, ENSG00000244723, ENSG00000274934, OR7E46P, GDF1,
GNGT1, HCN3, RPP14, ENSG00000188828, ENSG00000280277, BCAT1, AL031056.2, ENSG00000283208, ENSG00000282718, SPAG9, CSGALNACT1, TESC, IMMT, SNORA74D, NPY2R, RNA5SP64, ENSG00000230323, SLC39A12-AS1, NGF, ENSG00000250900, SOX21-AS1, ENSG00000275131, ZNF343, INTS13, SUZ12,
MATR3, LRP2BP, TP53RK, RNU6-1206P, FCER1G, RNU6-5P, PABPC4, CSMD2, CLDN3, AP001107.3, BLOC1S5-TXNDC5, CATIP, ATP5MFP1, FHOD3, AC103858.2, RN7SL167P, MYPOP, ENSG00000251508, ENSG00000234352, PTPN14, MASCRNA, CELP, NTRK3-AS1, ENSG00000228318, DNAH5,
NOL3, AC099684.3, ZNF148, DENND1B, ST20, ENSG00000224556, TRAPPC11, Z99572.1, SRXN1, CCBE1, MXRA5, LINC02355, AC010913.1, SOCS7, DMWD, SGO1, ACOT12, KEL, HYLS1, RPL37AP2, AP001062.1, BCAS1, KHDRBS1, TRMT10C, CHD2,
ENSG00000260910, HSPA14, LOC101927237, TMPRSS3, PLAC9P1, ANKHD1, ENSG00000279407, ZNF471, AC084757.2, TMEM132D-AS2, AC025752.1, NUP62, ENSG00000270499, MIR375, BAZ2B, CMBL, ENSG00000227002, CHEK2, HLA-DRB6, ADGRG4, CHD1L, ENSG00000218965, RANGAP1, SPTAN1, ACP3,
NOTCH2P1, ENSG00000279040, ANKAR, AL133396.2, NR2E3, MSH2, AGAP3, KIF3B, MPP4, FNDC1, MAPK4, UBE3D, SLC22A31, ENSG00000250349, RPL13, PLIN1, RN7SL509P, CUL3, POU2AF3, SLC16A2, AC092132.1, FOXO1, TBC1D9B, TRPC1, SERPING1,
ENSG00000244039, SLC18A1, VIPAS39, ZFP92, SALL2, LOC285804, IFNA11P, GLRX3, ENSG00000198857, CDC20P1, GATAD1, USP12, ZNF423, ENSG00000272967, UBE2T, NR1H3, FEN1, BOLA3, ENSG00000273066, TMEM222, BARHL2, SRPK3, ZNG1E, GAL3ST3, LSM2P1,
AC104151.1, ZNF182, LPGAT1-AS1, RPUSD4, ENSG00000267550, AL391095.1, GYPC, H2AC7, ENSG00000248668, AC106875.2, RNU6-75P, FAM167A-AS1, ENSG00000229949, LIN28A, ENSG00000282995, RNU6-730P, AC015908.2, ENSG00000227660, IGSF21, AC123912.4, ENSG00000260735, AC090115.1, AC104365.3, DPY19L1, RRM2,
LINC02525, MIR4665, ATG4C, ZSCAN20, SDC3, MIR346, ENSG00000203546, TUBA3C, SLC1A6, ENSG00000219487, DIO2-AS1, DHX58, ENSG00000246560, ENSG00000233639, ENSG00000254140, NCOA4, ENSG00000269978, MIR338, TNFRSF10A-DT, ENSG00000275395, ACVRL1, LOC124904411, ENSG00000184414, AL353801.2, NPHP3,
ENSG00000174840, ADAMTSL4, ENSG00000224806, ZZEF1, TULP1, IGLV3-32, AC008443.4, SENP7, ENSG00000235205, RPL21P78, AL122008.1, LTV1P1, NTSR1, ENSG00000197364, MAP4K5, SLC38A10, TTC24, AC009531.1, FCMR, ENSG00000223546, RCBTB1, CNIH3, PLAAT1, LINC00469, AC007292.3,
AC026202.3, TBC1D5, AC108142.1, ENSG00000258384, PARP6, RNF168, HTR7, NDUFV3, LOC124906002, RAB11FIP5, IGLC2, C1orf167, DIAPH1-AS1, DLG2, ENSG00000224078, PDIA6, RAB18, SF1, ENSG00000270750, AMN1-AS1, AC021491.3, TP53I13, WDR17, LINC02798, TRGV2,
AC116667.1, MTHFD2L, ENSG00000250762, BMS1P1, AC002511.1, RN7SL403P, ENSG00000254178, RNU6-714P, IFNLR1, SLC22A3, AC087399.1, ELF3, RAVER2, ANXA5, ENSG00000280356, SPAG5, PEX11G, LOC124902568, ENSG00000261553, ENSG00000258636, EMC10, AC019183.1, DPH5-DT, GSEC, AC023511.1,
GSE1, TRAF2, AC006026.3, ABHD5, FBXL8, SBF1P2, MASTL, TMEM79, NAXD, IGLV3-15, SIX3-AS1, ENSG00000263370, ICA1L, VIRMA-DT, AL355073.1, ARID3A, GLYR1, VPS51P19, ENSG00000254134, ENSG00000259296, FRG1BP, RAD21-AS1, UBE2U, MRGPRX12P, LYPD4,
AC125494.1, HMCN2, ENSG00000239539, FBXO41, SDR39U1, USP34-DT, LINC02037, UTP20, LRRC4, MTATP8P1, ALCAM, CCNE2, AC034102.6, LOC101926956, LOC105370777, HAX1, NR3C1, DNAH10, ADRA2A, TBX2, ZFAND5, COSMOC, ZMAT2, RNU1-57P, SIX2,
TRPC3, ENSG00000280138, OR2W5P, MRPL20-AS1, DBP, ENSG00000280302, RNU6-788P, ENSG00000261461, ENSG00000231392, DCLK2, HAL, SPATS2, PJVK, SORT1, TAF7, XTBD1, PCDH18, GOLPH3L, TFIP11, AHSP, POLG, ENSG00000236153, ZNF335, ZNF530, TRMT112,
TOMM40P4, SLC25A19, RC3H2, RPL37, HSD3B7, HIST2H2AA3, TAGLN2, PPP1R15A, LOC124900262, MIR4787, ZNF221, MAP3K8, CKAP4, PDIA2, CNPY3, LINC00635, MIR181A2HG, AL133297.1, CAPRIN1, SNHG17, NCR1, LOC105376292, BPNT1, LINC00347, DYNLT1,
UBE2S, ENSG00000257808, BRMS1L, SS18L2, CNPPD1, ENSG00000276431, ENSG00000204434, ENSG00000258739, RCL1, MAG, SLC5A10, PRRC2A, ENSG00000243058, CAPN3, CDADC1, OPRD1, ANKRD12, AC007795.1, SPRR4, MIR3651, ENSG00000261522, NR2E1, GAN, FGF23, AC016831.6,
AL138762.1, C1QTNF1-AS1, SERINC5, CNIH4, NUP153, PRDM8-AS1, CHSY1, RNU1-151P, SYT16, MT1X, ENSG00000279470, AC008154.1, LOC101928093, SNRPB, CES1, TRIM31-AS1, UNC5B, DHRS4, TEX14BP, WDR5, MIR1268A, IPO9-AS1, ZNF74, ENSG00000268797, MBNL3,
EDEM2, SCAND3-AS1, F5, LOC644269, TENT2, ENSG00000263503, SLCO4C1, GNAS-AS1, C11orf68, BMPR1B, ENSG00000275210, USP21, VPS4A, ENSG00000232668, ACACA, MOCS2-DT, TRCR1, FPGT, INO80B, KIR3DX1, AL138760.1, SCAANT1, RN7SL580P, CFAP95, RPP25L,
CDC20, SPRR2G, P2RY1, FAM76B, FAXDC2, FAM86EP, SP140, AL157413.1, NR4A1, SLC41A1, ABCF2P1, PPP1R8, RASGEF1B, ENSG00000237249, MARK1, ENSG00000278872, ENSG00000257129, LINC01152, HDAC4-AS1, ENSG00000254481, RNASEH2C, RNU6-1313P, CCDC102A, CPNE9, ENSG00000283393,
TOR1A, TRAJ48, KBTBD4, CCDC166, ITGAEP1, TAFA1, ADGRB1, PRDX1, MIR4527HG, TRAJ51, RNU6-1317P, KRT6A, FDX1, SRP14, ENSG00000236394, RN7SL252P, DGKQ, MIMS2, CHRNG, AC103808.3, MINDY3, USP4, CPZ, TBL1XR1, ZNF3,
ZBTB48, ENSG00000256725, AC022784.3, PLCL2, RPS3A, PIK3R5, POLG2, ING2-DT, LBHD2, ZMYND15, LARP1, CEP135, ENSG00000230191, ENSG00000271483, ACP2, MT-ATP6, TONSL, DHX57, TMEM253, RN7SKP11, ENSG00000261595, DERL1, TMEM106C, HELT, AHR,
SPDEF, RNVU1-4, NUMA1, KIF3C, ENSG00000277199, SEC1P, CASTOR1, RAD50, AC018552.2, RNA5SP155, RNF2, MYBBP1A, RN7SL811P, AC007749.1, ENSG00000231764, MARCHF10-DT, ASPDH, ZNF700, CEP19, FKBP3, RN7SL361P, LY75, PGLYRP1, ENSG00000270504, CEBPG,
AC093152.1, AL355075.4, ENSG00000228624, AC012485.1, ELAPOR1, NAAA, ENSG00000118903, FRMD1, PCDHAC2, MRGPRF-AS1, SCP2, PLK2, ENSG00000217416, MRPL43, ENSG00000233081, HOXA3, ENSG00000229388, MIR203B, ENSG00000279991, MKI67, SYNE2, ENSG00000278531, ENSG00000270764, BAZ1A-AS1, SNHG10,
CFTR, RPS27P16, POLR2K, MAP7-AS1, AC084125.1, SMIM14, ENSG00000279204, ENSG00000259354, AL121761.1, MIR203A, TTC1, LINC01564, SPEG, ENSG00000235285, LOC100419616, ENSG00000226864, MIR378B, LOC100422398, NKAPD1, GUCY1B2, ENSG00000234761, TNNI1, LPAR3, EIF2B2, LOC100996660,
ENSG00000273537, SHISA8, MIR769, ENSG00000220515, GJC1, TXNL4A, MTPAP, RPL6P26, ARHGAP28, TUBB1, PIK3R3, CALCOCO2, ITGB3, UBP1, HCRTR1, ESAM-AS1, CKAP2, LMOD1, IDH1-AS1, ENSG00000277108, RNF144B, NAMPTP1, AP001363.1, ENSG00000228956, DNMT1,
FAM171A2, SAMD14, NHSL1, MTCO3P31, DZIP1, H2BC4, ZBTB11, COL15A1, TMEM275, RALB, MCM3AP, SPECC1-DT, LINC01012, ENSG00000204072, AC008705.2, VPS37D, ENSG00000268186, COASY, THAP8, ARID4B, ENSG00000237423, BTBD19, ENSG00000232709, SCRN3, DMKN,
ENSG00000232605, SLC11A1, HYAL2, AC099786.1, ENSG00000267179, LINC02739, AL358933.1, DSC2, YJU2, AXL, STX8, LINC02840, PRSS56, DNASE2, AC015712.7, RP9P, OR8B12, VAMP4, KLF16, CHIT1, ADAR, ACTR2, RHPN1, SLC25A53, MT-ND4L,
ENSG00000279429, MPDU1, IL32, AL691403.2, VWA5A, CCNJL, SLC22A4, ZNF12, ENSG00000229511, NAP1L1, ENSG00000232135, CGB7, LOC105369147, LINC01342, ENSG00000248162, KNL1, ADAM5, MEMO1, OR8A2P, LMO3, ENSG00000230294, NAPG, CPT2, RNU5E-1, ZFP41,
VAC14, ENSG00000253290, CASTOR2, MT-CO2, CCT3, IRF2BP2, PPM1A, ENSG00000254916, TMEM60, NAT1, TSPY13P, ENSG00000253917, IRF7, LOC100128833, SLFN12, AVEN, MIR4482, LIPF, ENSG00000274748, AP005120.1, LOC124900222, FGF13, OLR1, NXN, RPL17P31,
PROK1, CROT, ENSG00000258311, HDLBP, COX6B1, TPD52L1, CLDN15, BRIX1, ENSG00000261151, ENSG00000267858, C1QTNF9, DIO3, SLITRK1, PPBPP1, VGF, NDUFV2, CTDSPL, ENSG00000281100, AC087623.1, AL031056.1, PADI1, PENK-AS1, TAF10, TRPM8, RNY3,
LDC1P, PDE8A, ENSG00000259923, GAS1, ENSG00000226032, RN7SL339P, ENSG00000256852, AC007601.2, RFC2, TSNAX-DISC1, BTBD10P1, OR52N2, SNORA73B, FRS2, KCNMA1-AS1, WNT7A, ENSG00000230098, RPL21P135, H2AC6, RNF8, AC083843.2, MTUS1, FAM110B, CCDC92, ENSG00000274235,
WFDC3, RPS2P33, GOLM2, ENSG00000251334, RNF114, KRT8P50, JUP, AMZ2, ENSG00000259393, SELENOH, GOLGA3, RNA5SP19, RN7SL203P, DSN1, GNB5, ZNF469, ARMC7, SCGB2A1, VWA3B, DEFB134, AC103987.2, EMC4, GAPT, ENSG00000229497, AL022724.2,
DCK, B4GAT1, RPL7AP33, AC025178.1, ZNF546, ENSG00000226843, SLC9A5, RNU6-47P, ENSG00000267265, ENSG00000224192, NBPF19, BET1, ENSG00000231027, COBLL1, CDO1, ENSG00000218574, FLVCR1-DT, ENSG00000234922, OSCAR, STX2, LINC00908, PRSS1, AL357054.3, NEFH, FGD5,
AC009095.1, TMEM51, ENSG00000278077, DOCK5, GALNT10, PCDHGB5, ENSG00000233454, TRIM4, ENSG00000279286, LRRK2, AGA, SSBP3P6, SERPINA3, AC211433.2, EPGN, SCGB1A1, TMEM63C, DTX4, LHX1, ZNF688, AC003986.3, C2orf72, CNTNAP4, YAP1, CDCA5,
ENSG00000229782, EFCAB5, HTR5BP, IRF2BP1, LINC01115, ENSG00000283253, AC084211.1, MIMS1, TRIM35, OFD1, MIR196A2, CRHBP, CENPI, ENSG00000224614, PNRC1-DT, GHITM, AC069185.1, STARD3, OLFML2A, ACSL5, NUP93-DT, LOC100129434, NDUFA6-DT, MIR5689HG, STAU1,
PDHX, MRPS21P8, WNT3, ENSG00000254348, ENSG00000255507, AC090987.1, ENSG00000280266, ZNF593, KLHL35, BTBD2, SS18L1, SPECC1L, LOC124903852, HMGXB4, PPP4C, WASHC5-AS1, ENSG00000273084, LINC03011, RUFY1, ST8SIA2, SETD9, LOC392787, PDSS2, SLC66A3, ENSG00000260565,
SYT2, PTCSC3, LINC02282, CEP76, ENSG00000186232, ENSG00000249934, CDC42BPB, JTB-DT, ENSG00000248626, ENSG00000281938, ENSG00000255339, MAGED1, ENSG00000279253, GABPA, ARPC1B, STUM, ENSG00000223799, MIR1284, AC114271.1, AC068987.2, RAB3IP-DT, MAP2K7, ARHGAP24, WRAP53, PRKAR2B,
NHSL2, PFDN6, FCHO2, ENSG00000280247, ENSG00000232370, DPH6, AC123905.1, ENSG00000268266, NCKAP5, LOC124904710, RPL37P14, INIP, CHKB, ZNF563, HOXA11, TRAV8-2, ENSG00000269646, BDP1, GNA15, ENSG00000248717, ADAM28, KDM7A, PCGF2, DHRS4L1, ELP2,
MIR4433A, AC023421.2, RFT1, OTUD1, CXXC5, MISFA, ENSG00000274154, NEDD4L, GPR143, ENSG00000204053, MYEF2, ARRB1, AC113398.2, CD244, TK1, KCTD21, ENSG00000267676, AL451081.1, AC009133.3, AC246680.1, LRRTM1, CELF4, ENSG00000223774, ZNF767P, PDZK1P1,
PLA2G10P1, TRIM38, RBM5, USP15, LOC101927687, AC106745.1, MTA2, MIR181C, ENSG00000250654, GSTK1, IGFBP7, NDUFS5P1, LOC105378242, ZNF818P, ENSG00000250238, C17orf75, TRBV21OR9-2, LPAL2, AC092171.4, RNU1-154P, AC026688.2, ENSG00000279137, ENSG00000253631, RAF1, SPRR2D,
TINAGL1, ITGB8, GRPR, C1QL3, SLC4A2, MYL12-AS1, LUC7L3, HSPBP1, ENSG00000270099, PGAP6, MRPS11, FBXO8, ENSG00000242262, OR7A5, OCSTAMP, ST3GAL4, ENSG00000253320, IGLVI-42, MEIS1, ENSG00000120341, FNDC8, LINC03018, RDH10, VMP1, SLK,
LOC124901165, ZNF30, ENSG00000257303, JAKMIP1-DT, RAPGEF1, ZNF516-DT, LINC03065, RAP2B, LRRC34, KIAA2013, CCDC134, MAP4, USP41P, NBPF15, CCDC137, RBMX2, ENSG00000188850, CCSER2, AC007786.3, FAM135A, GPR3, LOC101928372, MIR4300HG, PPP1R14B, CCND2-AS1,
ZNF552, SLC2A4RG, RIBC2, FTSJ1, NIPAL3, EIF2AK3, DSG2-AS1, RAB17-DT, ENSG00000280033, MIR382, MAFTRR, LGALS8-AS1, BCAS2, LOC105369558, TEFM, IQSEC3P3, CTC1, RNF24, NFE2L3, LACTB2, ENSG00000223669, ATP10A, GALNT18, PIK3R4, ENSG00000248711,
ENOX1, ESF1, ENSG00000248861, RNPS1, NDUFS4, LOC105372710, ENSG00000236858, RNU6-653P, RNU6-632P, TAT-AS1, PRNP, RN7SL556P, HSD17B10, SLC2A13, ZNF132, ENSG00000227532, UBN2, TRDJ1, ENSG00000278083, ANKRD34C-AS1, FOXC1, SLC12A2-DT, LOC101927018, FBXO4, ADCY1,
TALDO1, USP28, LOC124903101, RNU6-1306P, E2F3, KIAA0753, ZNF600, RN7SL461P, AL162412.1, TXNDC15, ENSG00000279937, AL117335.1, SMIM3, ENSG00000279067, ADORA1, CEP55, CENPBD1P, ENSG00000258777, AL161716.1, ENSG00000259821, TTC7A, ENSG00000213703, GAB1, ENSG00000234026, DDX25,
PLIN3, SPMAP2L, IGKJ3, NIM1K, SH3GLB2, SLC7A1, LOC124902280, QPRT, C2CD4A, FAM114A1, FOXP2, AC100778.3, GHRHR, ENSG00000248092, PRKCI, SYP-AS1, ENSG00000224322, ENSG00000223749, AC011510.1, ADAMTS2, EMD, ELOA2, ENSG00000273015, ENSG00000232799, DRC9,
ACSL4, CCDC186, ATP8B3, Z97200.1, ZNF90, SELENOI, CDK14, ENSG00000246323, C1orf50-AS1, RNU6-257P, VSIG2, CRYGEP, ZNF443, MIR7106, HTR5A-AS1, SCO2, GPHRA, PDZD4, ENSG00000235701, HEY2-AS1, ENSG00000254791, IHH, RPL27A, CDKN2B, LOC105370061,
ARHGEF26-AS1, ZNF713, ZMIZ1-AS1, PKNOX1, HAUS1, NSD3, WDFY4, ENSG00000258935, DCP2, SNORD115-37, RAB2B, MIR4780, C14orf132, ACSM5, AL354707.1, TIRAP-AS1, ENSG00000275625, AL157888.1, VMA12, IGKC, LGI3, MIR5003, STAT2, GOLGA8A, RELL2,
AL136304.1, ENSG00000279073, MIR125B1, EPS8, CLDN10, LOC124900333, MYO10, SOX12, LINC03051, BARX2, ENSG00000258159, ENSG00000182814, AC019211.1, MLLT1, AUP1, TUBG1, SCRIB, MRPL3, ADAMTS6, ZNF280C, LHX5, AGBL5-AS1, CENPW, DHRS9, MTMR3,
FOXL1, TTC36-AS1, AHNAK, LOC119746555, AC003965.2, ENSG00000253695, RBFOX3, DEDD, ZNF880, ENSG00000242390, RNU6-386P, AC008406.3, DEPDC5, MMRN2, AL162591.2, KLF15, HPS4, DNAAF10, ILF3-DT, ENSG00000244153, ENSG00000261612, HLA-L, SFXN4, KLHL8, MAK,
ENSG00000271569, RNU7-94P, GLS, ENSG00000280649, ENSG00000215873, ENSG00000227543, WWOX-AS1, MTF1, SCAMP4, MKNK1, MIR6129, NKAIN3, MBOAT7, SLC6A17, ENSG00000158747, THNSL1, LINC01140, ENSG00000259021, SYNM, UFL1, RN7SL444P, LRRC8B, PSPN, MOSPD3, GUSBP5,
CLDN12, CCDC3, LINC00708, ENSG00000224948, TRABD2B, RNU1-146P, LRFN4, AC097641.2, KIF23-AS1, LINC00520, NEK7, ATP13A3, ENSG00000239112, FAM135B, CCL17, XKR7, AC003035.2, CTNND2, NOP35P1, KAT2B, RAD17, RFX1, FBXO27, LINC00934, ENSG00000236480,
PPP2R1A, ENSG00000251131, MRPS30, MRO, ENSG00000237428, COL4A1, EVX2, TMEM45A, NHS, ENSG00000225898, CWC25, ENSG00000224063, ENSG00000272502, ATP6V0D1-DT, RNU6-163P, IFNA2, ENSG00000229276, TMC7, AC007223.1, ENSG00000242816, ODAD1, WDFY3-AS2, ENSG00000257570, AL592071.1, PRAME-AS,
DIRAS3, ENSG00000184303, CABP2, GRIA3, ZNF783, AP003174.2, ENSG00000270607, RAB36, SLC30A2, OR7E158P, ENSG00000232259, NUCB1, PCNX3, ENSG00000226553, HMGCLL1, KRT20, ELF4, ENSG00000279863, TMTC3, SPI1, RHBDL3, KRT16P6, VPS13B, CNGA1, PPIL2,
LSM5, LINC02251, TRUB1, SP110, ABCC1, DDX27, KCNAB2, ZKSCAN7, CD9, ENSG00000278822, WDR44, DUOX2, H2AC8, ENSG00000259144, CNOT4P1, ENSG00000256164, AL139384.2, SP2, LOC107984399, UBE2Q2, PDE3B, YBEY, SLC22A17, SETBP1-DT, ZFP64,
AC100788.1, PLPP7, SHANK2, SNX6, SSUH2, RNF44, DHFR, ENSG00000250231, AC009950.1, RPS26P19, PLEKHO2, RTP4, ENSG00000226964, HSF2BP, MT-TD, CCDC97, GLT1D1, RPL7L1P2, ENSG00000251604, HTR1A, PIK3CA, PDE11A, ENSG00000281311, ELAC1, NEURL2,
GPBP1L1, PLCXD2, KCNJ11, ENSG00000267779, SCNN1B, IGLV2-11, AC024619.1, DYNC1LI2, C2-AS1, AL355497.2, RN7SL170P, ENSG00000205622, RAX, ENSG00000276206, LOX, GSG1L, AKAP13, ZNF106, GPI, HINT2, PCMTD1, PGGHG, TNRC6B, STARD4, CEP126,
RNU5A-1, RILPL2, CLPB, SLAMF6, SPRR5, UBXN10, GALNT15, WSCD1, C8orf88, FXYD1, GPHRB, KLHL18, MRRF, ENSG00000279174, YIF1B, CELSR3, IGKV3D-11, ZNF628, ENSG00000261439, CCDC74BP1, CARD19, SQLE-DT, NOMO2, LY9, ATXN1,
EPIST, AC022903.1, ENSG00000236172, LOC101928893, CCDC28B, ENSG00000231211, LINC00839, TUBBP11, RN7SL432P, KCNG4, GABRG2, SLC25A22, LINC02493, MIDEAS-AS1, ENSG00000280255, WDHD1, ANKRD60, AC027808.2, MED17, TRBV7-9, ETHE1, ZG16B, LINC01802, AC012414.5, REEP2,
PHTF2, ENSG00000279065, ZNF750, FXN, LINC01680, XKRX, ENSG00000205534, NCAPG2, FRK, AC016556.1, ABCF2P2, ZNF250, MTCO1P5, RNASET2, CD209, CCDC87, ENSG00000274864, VAMP3, C1QA, AC243829.1, HDDC3, ZBED11, LOXL4, P2RX6, AC134312.4,
ENSG00000257379, ABHD13, ENSG00000252839, ENSG00000250519, ENSG00000276302, ABCC13, ZNF836, CRY1, TCAP, ENSG00000255311, USP38-DT, TRPV6, YLPM1, ARL3, TNFAIP8, RNU1-34P, TCF7L2, ENSG00000260992, FBXL2, AC104623.1, DPY19L2P4, NLGN3, MAMDC2, SNAPC2, ZKSCAN1,
LOC100507562, GLS2, LINC01856, DNAJC12, ENSG00000276048, ESRRA, ACSL6-AS1, ENSG00000272523, KASH5, MKX, ENSG00000257718, CD24, ZNF271P, ATG12, LHPP, SAAL1, SREK1, PLA2G2F, FAM30A, KRT33B, DARS1, ACE2, RN7SL292P, ALS2CL, AC093915.1,
NSRP1P1, RPS20P30, TIMM17A, SERTAD2, SCARNA16, VASP, ULBP2, ANK1, NADK2, MIR495, KCNJ2-AS1, ZFP82, CNOT9, LINC02537, GIHCG, FIMP1
